TMEM200B (Homo sapiens): relations recorded in curated interaction databases

TMEM200B interacts with METTL3 (IntAct/BioGRID) [PMID 29507755]; TAGLN (IntAct) [PMID 32774160].